Organism: Schizosaccharomyces pombe
Source: Gene Ontology annotations
Aspect: molecular function
Evidence codes: IBA biological aspect of ancestor; IEA electronic annotation

Genes annotated directly (1):
- rbk1: enables, IEA; IBA

GO term: ribokinase activity
Catalysis of the reaction: ATP + D-ribose = ADP + D-ribose 5-phosphate.
Identifier: GO:0004747
Parent terms: is a phosphotransferase activity, alcohol group as acceptor; is a carbohydrate kinase activity
